lens fiber cell apoptotic process
Homo sapiens, miEAA, miRPathDB GO Biological process mature

microRNAs (11):
hsa-miR-106b-5p, hsa-miR-17-5p, hsa-miR-20a-5p, hsa-miR-20b-5p, hsa-miR-21-5p, hsa-miR-331-3p, hsa-miR-34a-5p, hsa-miR-4433b-3p, hsa-miR-495-3p, hsa-miR-5688, hsa-miR-93-5p
